Abnormal Vesicle-Mediated Transport MP:0008546
Mus musculus, Enrichr library MGI Mammalian Phenotype Level 4 2024

Set type: genes associated with a phenotype
Resource: http://www.informatics.jax.org/

Genes (19):
- Lrrk2 (leucine-rich repeat kinase 2)
- Dym (dymeclin)
- Slc26a1 (solute carrier family 26 (sulfate transporter), member 1)
- Bloc1s2 (biogenesis of lysosomal organelles complex-1, subunit 2)
- Rasl10b (RAS-like, family 10, member B)
- Borcs6 (BLOC-1 related complex subunit 6)
- Klc1 (kinesin light chain 1)
- Kif5a (kinesin family member 5A)
- Kif5c (kinesin family member 5C)
- Kif5b (kinesin family member 5B)
- Steap3 (STEAP family member 3)
- Cc2d2a (coiled-coil and C2 domain containing 2A)
- Rab27a (RAB27A, member RAS oncogene family)
- Ston1 (stonin 1)
- Cav1 (caveolin 1, caveolae protein)
- Bloc1s1 (biogenesis of lysosomal organelles complex-1, subunit 1)
- Mfsd2a (MFSD2 lysolipid transporter A, lysophospholipid)
- Hap1 (huntingtin-associated protein 1)
- Pacsin1 (protein kinase C and casein kinase substrate in neurons 1)
